Organism: Mus musculus
Source: CellMarker 2.0
Tissue: White adipose tissue
Condition: normal

Marker genes (2):
- Lin: experiment (PMID 28244038)
- Ly6a (lymphocyte antigen 6 family member A): reported as Sca-1; experiment (PMID 28244038)

Cell type: Adipogenic progenitor cell, White adipose tissue
Papers: Flow Cytometric Isolation and Differentiation of Adipogenic Progenitor Cells into Brown and Brite/Beige Adipocytes. Methods in molecular biology (Clifton, N.J.) 2017 (PMID 28244038)
